microRNA set: AP3S1
Species: Homo sapiens
Database: miEAA, NPInter mature

microRNAs (49):
- hsa-miR-101-3p
- hsa-miR-1253
- hsa-miR-1276
- hsa-miR-1279
- hsa-miR-1284
- hsa-miR-1290
- hsa-miR-132-3p
- hsa-miR-138-2-3p
- hsa-miR-139-3p
- hsa-miR-141-3p
- hsa-miR-144-3p
- hsa-miR-154-3p
- hsa-miR-181a-2-3p
- hsa-miR-1911-3p
- hsa-miR-196a-3p
- hsa-miR-200a-5p
- hsa-miR-200b-3p
- hsa-miR-200c-3p
- hsa-miR-21-3p
- hsa-miR-212-5p
- hsa-miR-29a-3p
- hsa-miR-30c-2-3p
- hsa-miR-3120-3p
- hsa-miR-3164
- hsa-miR-3200-3p
- hsa-miR-335-3p
- hsa-miR-34c-3p
- hsa-miR-4268
- hsa-miR-4279
- hsa-miR-429
- hsa-miR-466
- hsa-miR-485-3p
- hsa-miR-487a-3p
- hsa-miR-493-5p
- hsa-miR-494-3p
- hsa-miR-499a-3p
- hsa-miR-507
- hsa-miR-543
- hsa-miR-545-3p
- hsa-miR-548p
- hsa-miR-549a-3p
- hsa-miR-557
- hsa-miR-590-3p
- hsa-miR-605-5p
- hsa-miR-613
- hsa-miR-624-3p
- hsa-miR-770-5p
- hsa-miR-877-3p
- hsa-miR-891b
